# GCU codon-amino acid adaptor activity

Organism: Candida parapsilosis CDC317
Source: Gene Ontology annotations
Aspect: molecular function
Evidence codes: ISM sequence model

A triplet codon-amino acid adaptor activity that recognizes a GCU codon.

Genes annotated directly (3):
- tA(AGC)1: enables, ISM PMID:9023104
- tA(AGC)2: enables, ISM PMID:9023104
- tA(AGC)3: enables, ISM PMID:9023104

Identifier: GO:0033453
Synonyms: GCT codon-amino acid adaptor activity
Parent terms: is a triplet codon-amino acid adaptor activity
